# genistein TTD 00008196

Organism: Homo sapiens
Source: Enrichr library DSigDB
Set type: genes related to a drug: targets, kinase assay hits, perturbation signatures and literature links
Resource: http://tanlab.ucdenver.edu/DSigDB/DSigDBv1.0/

Genes (32):
TP53 RAB9A NR0B1 PIM2 AR NPC1 NR3C1 PPARD CYP3A4 ATAD5 TOP2A GEM TOP2B RXRA SMN2 SMN1 PRKN THPO CYP2C19 NR1I2 ITPKC SMARCA2 PPARG GBA1 NR1H4
ESR1 AHR ESR2 TDP1 HPGD CYP1A2 NFE2L2
